# γ-glutamyl cycle

Organism: Homo sapiens
Source: Harmonizome dataset HumanCyc Pathways
Set type: pathway
Association: protein-pathway associations from curated pathways
Measurement: association by literature curation

Genes (7):
GCLC, GGT5, CNDP2, OPLAH, GCLM, GGCT, GSS

Link: http://humancyc.org/HUMAN/NEW-IMAGE?type=PATHWAY&object=PWY-4041
